# glossopharyngeal nerve development (GO:0021563)

Organism: Mus musculus
Source: miEAA, GO Annotations indirect mature

microRNAs (20):
- mmu-miR-129-1-3p
- mmu-miR-129-2-3p
- mmu-miR-139-3p
- mmu-miR-1964-5p
- mmu-miR-28a-5p
- mmu-miR-343
- mmu-miR-3473b
- mmu-miR-3473c
- mmu-miR-466f-3p
- mmu-miR-466q
- mmu-miR-467f
- mmu-miR-490-5p
- mmu-miR-5114
- mmu-miR-532-3p
- mmu-miR-669c-3p
- mmu-miR-669d-5p
- mmu-miR-692
- mmu-miR-708-5p
- mmu-miR-7a-5p
- mmu-miR-7b-5p
